mitochondrial respiratory chain complex IV assembly
Macaca mulatta, Gene Ontology annotations

The aggregation, arrangement and bonding together of a set of components to form respiratory chain complex IV (also known as cytochrome c oxidase) in the mitochondrial inner membrane.

Identifier: GO:0033617
Synonyms: mitochondrial cytochrome c oxidase assembly; mitochondrial cytochrome c oxidase complex assembly
Parent terms: is a respiratory chain complex IV assembly; is a mitochondrial respiratory chain complex assembly
Aspect: biological process
Evidence codes: IBA biological aspect of ancestor; IEA electronic annotation

Genes annotated directly (3):
- PET100 (PET100 cytochrome c oxidase chaperone): involved in, IEA; IBA
- SCO1 (synthesis of cytochrome C oxidase 1): involved in, IEA; IBA
- COX17 (cytochrome c oxidase copper chaperone COX17): involved in, IEA; IBA

Genes annotated directly: involved in, IEA (12):
- BCS1L (BCS1 homolog, ubiquinol-cytochrome c reductase complex chaperone)
- CEP89 (centrosomal protein 89)
- COA6 (cytochrome c oxidase assembly factor 6)
- COA7 (cytochrome c oxidase assembly factor 7)
- COX11 (cytochrome c oxidase copper chaperone COX11)
- FASTKD3 (FAST kinase domains 3)
- PL-5283
- SMIM20 (small integral membrane protein 20)
- TIMM21 (translocase of inner mitochondrial membrane 21)
- TMEM223 (transmembrane protein 223)
- UQCC5 (ubiquinol-cytochrome c reductase complex assembly factor 5)
- UQCC6 (ubiquinol-cytochrome c reductase complex assembly factor 6)

Genes annotated directly: involved in, IBA; IEA (9):
- A0A5F7ZCK0
- C4orf52
- COA1 (cytochrome c oxidase assembly factor 1)
- COA3 (cytochrome c oxidase assembly factor 3)
- COA4 (cytochrome c oxidase assembly factor 4 homolog)
- COX20 (cytochrome c oxidase assembly factor COX20)
- LOC695277 (cytochrome c oxidase assembly factor 3 homolog, mitochondrial)
- LOC716161
- SURF1 (SURF1 cytochrome c oxidase assembly factor)

Genes annotated directly: involved in, IBA (5):
- A0A5F8AA20
- COA5 (cytochrome c oxidase assembly factor 5)
- COX16 (cytochrome c oxidase assembly factor COX16)
- COX18 (cytochrome c oxidase assembly factor COX18)
- COX19 (cytochrome c oxidase assembly factor COX19)
